# GTEx Ovary 20-29 vs 40-49

Organism: Homo sapiens
Source: Enrichr library GTEx Aging Signatures 2021
Set type: genes differentially expressed between older and younger samples
Resource: https://gtexportal.org/

Up-regulated or higher (250):
LOC100422687, PRSS57, LINC01291, SLC34A2, PANTR1, DCD, SHISA3, ZBED2, USP17L2, ACTC1, BTBD17, GABRE, EPHA5, SHOX2, NPY5R, FAXC, LCE1C, PRUNE2, MYCBP2-AS2, PTCHD4, KRT77, ZNF676, NAA11, MIR1-1HG, PCDHA8,
PCDH20, HMSD, RXFP2, EPHA5-AS1, MFAP5, RPL13P12, ADGRG4, AIM2, RLIMP3, MS4A14, PCDHA12, BTBD16, PGA3, SLC25A5P5, KPRP, ABRA, FAM225A, MYO3A, NEFM, MYBPC1, DNAI3, SFRP2, CACNG1, RPL7P3, LEP,
PAPPA2, KCND3, CES1, KY, STRIT1, CXCL14, DRD1, ROCK1P1, CCL23, SLC9A4, RGS20, OTC, INSYN2B, KCNA4, ACADL, LBP, PRNCR1, ADRA1A, HOXA6, ADGRF2P, TMEM151A, TTLL10-AS1, USP17L1, LINC02015, MYH2,
MYLK2, ANTXRL, LINC01505, SLC5A8, VN1R85P, BCHE, DSC1, LINC00243, LRRN4, CKM, IRX6, LMO3, SGCG, FGF10, KRT222, FIGNL2-DT, LOC101929532, AHNAK2, LINC02078, HSPB1, LINC01016, ASCL1, MLIP, ALX1, RNF216-IT1,
HTR2A, TNFRSF13B, HOXB-AS3, C14orf39, GCGR, RSPO3, FAP, GATA5, LRP2, GALNT5, LINC00892, CCL11, UNC5B-AS1, WDR86-AS1, AADACL2, RPL19P8, OR2A42, GAL3ST2, LOC729654, C16orf89, COLGALT2, MARCOL, ITIH1, MSLN, LOC105373958,
TRAPPC13P1, HS3ST2, MEOX1, KLRC2, SMCO3, KRT2, LINC00954, CTF2P, SLITRK3, UPK3B, CYP4B1, IGSF9B, SPATA18, FIRRE, HMGCLL1, ART1, CES1P1, OR4A40P, RNA5SP18, POPDC1-AS1, SLC66A1LP, LINC01750, CIDEC, SORCS1, SLC10A6,
LOC100286946, TPTEP1, RPL21P87, SORCS3, CT75, GGTLC4P, LINC01847, ANGPTL7, PAGE4, USP17L7, MYL1, PTPRQ, CCN3, NKX3-2, GADL1, SLC7A4, PCDHAC2, FAM133A, HSPA1B, SUPT20HL1, SLN, RPS3AP36, LINC00365, CACNA2D3-AS1, NKX2-8,
VSX1, KLHL40, SOSTDC1, LOC107985688, VGLL2, KLF17, FCGR1CP, RHOXF1P1, LCE2B, MOG, TNC, LY6G6D, HP, CYP4Z1, RARRES1, FAM43B, TRDN, WNT10A, CCL19, BMP7, DNAH11, RIMS2, MTND1P23, HOXA10-AS, OR4A41P,
GEMIN8P3, FRMD7, KCNJ12, KCNK2, RAD51AP2, DDX10P2, GYPE, MTHFD2P1, OR5B2, MYH1, HJV, MYF6, HOXB4, CARNS1, MUC16, TBX18, SCRG1, RSPO1, WIF1, KRT1, ADCY8, PCA3, PRG4, TBX18-AS1, PRIMA1,
INKA2-AS1, WNT9B, HOXB5, CYP4F11, LOC105378231, CHI3L1, CCL13, DOCK11P1, TBX22, NDST4, POU3F3, SLC6A15, LINC01447, CHRDL1, LOC101929268, PLAG1, LRRIQ1, KRT7-AS, DPT, FAM225B, CFAP61, ABCB5, HHATL, SLPI, NALCN-AS1

Down-regulated or lower (250):
SCG2 ADAD1 CLUL1 CYP2C18 RNF17 SH3GL3 MIR124-1HG AMH AGBL1 SLC38A8 C1orf141 LINC02254 CNBD1 CKAP2L LHX8 PRSS21 SIGLEC17P CDH12 KCNIP4-IT1 CCNI2 MEIOB GLRA2 VRTN ADAMTS18 OOSP2
PIWIL3 WFIKKN2 HAPLN1 KRT36 MIR4527HG LIPH ZP3 TMEM235 LINC00698 FEZF2 MAEL KRT24 CASR IGLON5 SOHLH1 C5orf47 INSL3 CCKBR NLRP7 ESCO2 EPHA8 NLRP9 KPNA7 GCNT3 PHEX
LRRTM3 TMEM238L SHISA8 NLRP5 B3GNT3 ACOXL-AS1 MTTP HHLA2 IL13 HABP2 ADGRG7 SPDYC IGF2BP1 GSTA1 SOHLH2 NLRP2 ADAD2 MYBL2 DCAF4L2 PDCL3P6 DEPDC1 FAM167A ECEL1P2 LINC02303 LY86-AS1
LUZP2 RN7SKP273 TDH-AS1 BUB1 RHBG OTX2 LINC01391 FOXR1 ASTL TBPL2 GRIK1 BARHL2 CLEC4C PRL KCNQ1-AS1 FUT5 NEUROG1 LINC01337 NGB LINC01030 DCDC2C PWRN1 CDH17 TMEM132D ARG2
GSTA3 MYO1H TKTL1 CA4 CAMK2N2 CHRNB4 BMP3 GABBR2 NEIL3 CCL20 LINC00968 POU4F1 ALPG LECT2 SHISA2 CEACAM22P DPPA3 FUT3 TUBB8 LOC93429 RIPPLY3 IGF2BP3 CREB3L3 SSTR5-AS1 DMRTB1
GSTA2 MUC7 PABPN1L ESRP1 DLGAP5 MAGEB2 PIWIL1 LINC01483 SCUBE1-AS2 F2 CA10 ACTL8 VTA1P1 IHH CHRNA3 LINC01582 NR2E1 COLEC11 LY6H SLC15A1 ALPP SLC6A5 DSCAM LINC00707 LINC01262
KCNG3 MYOCOS MTFR2 ADAM29 GDA PBK NLRP8 PENK TUBA4B DCAF8L2 ZAR1 LINC01511 GPR78 LOC101927845 LMO1 MIXL1 DAPL1 GABRA5 GABRP MTDHP3 TUBB7P SPRR2F ZP4 H1-8 SNCB
LINC01257 SLC18A2 TDRD5 ANKRD18B CITED1 KHDC3L LINC01785 FAM167A-AS1 LAD1 GABRG3 MDGA2 PWRN2 LINC01224 NOBOX PRSS12 JAKMIP2-AS1 C10orf90 LINC02204 SLC17A8 TNNI3 ZAR1L HJURP NLRP4 EFNA2 ALLC
SHD SLC6A14 ADAMTS16 BRDT LRRC38 PPP1R14C ATP8A2 SHISAL2B LYPD4 TUBB8P4 DGKK ZG16B CRABP1 SCGB2A1 CT69 ADAMTS16-DT INA PADI6 FIGLA OR7D2 CNPY1 LDHAL6A TCL1A EPPIN VDAC1P13
CEACAM21 KLC3 ACOXL RPH3A ACTL7B CSMD1 GUCA1C RPS17P3 TLE7 CTNNA2 CTSV TDRD9 LCN8 DDX4 REC114 LOC100129138 BOLA2P3 OPRK1 CA5A TUBB8B DAZL ZP2 SALL3 CR2 NLRP13
